GO term: protein transport
Species: Candidozyma auris
Database: Gene Ontology annotations
Description: The directed movement of proteins into, out of or within a cell, or between cells, by means of some agent such as a transporter or pore.
Identifier: GO:0015031
Parent terms: is a transport; is a intracellular protein localization; is a establishment of protein localization
Child terms with annotated genes: intracellular protein transport (161); Golgi to plasma membrane protein transport (2); protein transmembrane transport (3); microtubule-based protein transport (3); protein transport to mating projection actin fusion focus (1)
Aspect: biological process
Evidence codes: IEA electronic annotation

Genes annotated directly: acts upstream of or within, IEA (58):
- CJI97_004843
- CJI97_003672
- B9J08_005049
- CJI97_002518
- CJI97_003318
- CJI97_003742
- CJI97_001819
- B9J08_000529
- CJI97_003410
- CJI97_002980
- B9J08_003147
- CJI97_004928
- B9J08_000272
- B9J08_002906
- CJI97_001217
- CJI97_001504
- CJI97_000288
- CJI97_000189
- CJI97_003040
- CJI97_005576
- CJI97_004434
- CJI97_001021
- CJI97_003505
- CJI97_004221
- CJI97_000087
- B9J08_005165
- B9J08_003823
- CJI97_003337
- CJI97_001429
- CJI97_000529
- CJI97_004871
- B9J08_001359
- CJI97_005530
- CJI97_003436
- CJI97_002661
- CJI97_001245
- CJI97_004037
- B9J08_005447
- CJI97_003961
- CJI97_001560
- CJI97_003520
- CJI97_000335
- CJI97_003402
- B9J08_002955
- CJI97_005114
- B9J08_004090
- CJI97_000103
- CJI97_000270
- CJI97_005249
- B9J08_003093
- B9J08_001237
- B9J08_000778
- CJI97_000779
- CJI97_005039
- CJI97_002279
- CJI97_003067
- B9J08_004157
- B9J08_002371

Further genes annotated to more specific terms (131):
- B9J08_000023
- B9J08_000053
- B9J08_000206
- B9J08_000296
- B9J08_000437
- B9J08_000492
- B9J08_000518
- B9J08_000532
- B9J08_000602
- B9J08_000616
- B9J08_000666
- B9J08_000693
- B9J08_000889
- B9J08_000946
- B9J08_001037
- B9J08_001091
- B9J08_001323
- B9J08_001585
- B9J08_001586
- B9J08_001593
- B9J08_001653
- B9J08_001838
- B9J08_001902
- B9J08_001924
- B9J08_001992
- B9J08_002010
- B9J08_002179
- B9J08_002191
- B9J08_002206
- B9J08_002337
- B9J08_002401
- B9J08_002403
- B9J08_002431
- B9J08_002455
- B9J08_002470
- B9J08_002494
- B9J08_002589
- B9J08_002835
- B9J08_002996
- B9J08_003069
- B9J08_003076
- B9J08_003243
- B9J08_003244
- B9J08_003307
- B9J08_003310
- B9J08_003335
- B9J08_003380
- B9J08_003396
- B9J08_003502
- B9J08_003642
- B9J08_003649
- B9J08_003828
- B9J08_004068
- B9J08_004132
- B9J08_004196
- B9J08_004240
- B9J08_004277
- B9J08_004294
- B9J08_004349
- B9J08_004371
- B9J08_004392
- B9J08_004439
- B9J08_004489
- B9J08_004529
- B9J08_004554
- B9J08_004687
- B9J08_004731
- B9J08_004948
- B9J08_004970
- B9J08_005071
- B9J08_005084
- B9J08_005219
- B9J08_005244
- B9J08_005282
- B9J08_005514
- CJI97_000059
- CJI97_000209
- CJI97_000520
- CJI97_000618
- CJI97_000694
- CJI97_000857
- CJI97_000866
- CJI97_000965
- CJI97_000976
- CJI97_000979
- CJI97_001057
- CJI97_001281
- CJI97_001576
- CJI97_001591
- CJI97_001657
- CJI97_001717
- CJI97_001724
- CJI97_001725
- CJI97_001916
- CJI97_001931
- CJI97_001942
- CJI97_002011
- CJI97_002014
- CJI97_002038
- CJI97_002093
- CJI97_002183
- CJI97_002201
- CJI97_002496
- CJI97_002563
- CJI97_002585
- CJI97_002633
- CJI97_002890
- CJI97_003141
- CJI97_003148
- CJI97_003219
- CJI97_003455
- CJI97_003717
- CJI97_004195
- CJI97_004260
- CJI97_004305
- CJI97_004340
- CJI97_004357
- CJI97_004412
- CJI97_004690
- CJI97_004720
- CJI97_004765
- CJI97_004898
- CJI97_004923
- CJI97_004963
- CJI97_005032
- CJI97_005133
- CJI97_005169
- CJI97_005230
- CJI97_005301
- CJI97_005326
- CJI97_005366
